Organism: Saccharomyces cerevisiae
Source: Enrichr library PPI Hub Proteins
Set type: proteins that physically interact with the named protein or belong to its complex
Resource: http://amp.pharm.mssm.edu/X2K

Genes (205):
OSH2, TOR1, TAZ1, YOR1, RAD61, CYS4, RAD34, TIM11, MVP1, TUB1, PRI1, IML2, HFI1, MYO1, ZRC1, ARC40, TCP1, LTE1, CPR4, ACT1, PSK2, SPT5, NMA111, RTF1, DUO1,
PKC1, ECM3, MCM4, CAT8, ATG11, FMS1, GDA1, ADE17, ERG3, CCZ1, URA2, PAC10, ARO80, PRP8, JEM1, FAA3, PUS4, CWH41, GIM4, HRT3, ECM30, SKG3, EPL1, BBC1, AVO1,
DST1, GLN4, FRE5, NCS2, GUF1, SMC4, PRP39, IKI3, IBD2, TSC11, NUP120, ENO2, CDC37, VTH1, RRN9, RPB9, RFU1, BRR2, RGD1, GLT1, CYR1, IML1, RAD53, DIS3, GIM5,
SSN8, CNA1, GFA1, URA3, GEA1, OCA4, UBC7, MOT1, SIP3, SED5, GLO2, IDP3, KOG1, GPT1, CCT4, YKE2, FKS1, GCV2, FMT1, STH1, VMA1, UFD4, KIN1, SPP382, ASF1,
MPS1, NOT5, FMP27, ATF1, SNM1, AAP1, PRP22, MET30, SGT2, MBP1, BNR1, AQY1, PRE10, RGT2, TRK1, SEC66, OXP1, NEO1, MSM1, ACO2, MDM32, GPP1, NCA3, HST1, GSY1,
GTO1, IRE1, HHO1, YHB1, IRC5, VBA1, PFK26, KEL2, NNF2, TRL1, PTA1, CWC22, TBS1, DED1, ASN2, URB1, SEN1, PMA1, RED1, KNS1, PWP2, HEM12, GSC2, RPS7A, PDC1,
BRE1, SSD1, MCM2, NMD2, PUS9, CLA4, PUP2, FRE2, CTF4, LIF1, PKH3, ALY2, OPY2, SWA2, ISM1, HRB1, SNF4, POT1, SEC16, LEA1, MYO2, GSH1, HOS4, RGR1, RRP40,
SLX5, HPR1, ATP12, LCB1, BEM2, PFD1, ACE2, MAE1, SSB2, HMT1, SLU7, SMC1, CIN8, RAD16, GCN1, NBP2, SRS2, TKL1, NSP1, UME6, ATM1, SOR1, AKR2, CHL1, YPK2,
ADY3, NPY1, MTR4, RIF1, BUD6

Gene set: GIM3
